GO term: negative regulation of axon extension involved in axon guidance
Species: Drosophila melanogaster
Database: Gene Ontology annotations
Description: Any process that stops, prevents, or reduces the frequency, rate or extent of axon extension involved in axon guidance.
Identifier: GO:0048843
Synonyms: down regulation of axon extension involved in axon guidance; down-regulation of axon extension involved in axon guidance; downregulation of axon extension involved in axon guidance
Parent terms: is a negative regulation of axon extension; is a regulation of axon extension involved in axon guidance; is a negative regulation of chemotaxis
Regulates: negatively regulates axon extension involved in axon guidance
Aspect: biological process
Evidence codes: IMP mutant phenotype

Genes annotated directly (1):
- tap (target of Poxn): involved in, IMP PMID:27385016
